# ATP binding

Organism: Candidozyma auris
Source: Gene Ontology annotations
Aspect: molecular function
Evidence codes: IEA electronic annotation

Binding to ATP, adenosine 5'-triphosphate, a universally important coenzyme and enzyme regulator.

Genes annotated directly: enables, IEA (783):
B9J08_000018 B9J08_000020 B9J08_000026 B9J08_000028 B9J08_000032 B9J08_000045 B9J08_000087 B9J08_000102 B9J08_000103 B9J08_000109 B9J08_000111 B9J08_000114 B9J08_000171 B9J08_000175 B9J08_000188 B9J08_000200 B9J08_000223 B9J08_000248 B9J08_000264 B9J08_000276 B9J08_000285 B9J08_000288 B9J08_000290 B9J08_000291 B9J08_000317
B9J08_000340 B9J08_000355 B9J08_000356 B9J08_000364 B9J08_000432 B9J08_000435 B9J08_000442 B9J08_000458 B9J08_000480 B9J08_000483 B9J08_000488 B9J08_000492 B9J08_000499 B9J08_000508 B9J08_000522 B9J08_000524 B9J08_000549 B9J08_000552 B9J08_000575 B9J08_000596 B9J08_000643 B9J08_000657 B9J08_000659 B9J08_000668 B9J08_000686
B9J08_000704 B9J08_000705 B9J08_000720 B9J08_000729 B9J08_000735 B9J08_000753 B9J08_000788 B9J08_000811 B9J08_000818 B9J08_000822 B9J08_000880 B9J08_000881 B9J08_000887 B9J08_000904 B9J08_000907 B9J08_000924 B9J08_000954 B9J08_000969 B9J08_000975 B9J08_000984 B9J08_000996 B9J08_001018 B9J08_001049 B9J08_001062 B9J08_001085
B9J08_001095 B9J08_001105 B9J08_001122 B9J08_001131 B9J08_001136 B9J08_001149 B9J08_001156 B9J08_001160 B9J08_001176 B9J08_001192 B9J08_001205 B9J08_001238 B9J08_001258 B9J08_001260 B9J08_001266 B9J08_001271 B9J08_001305 B9J08_001338 B9J08_001343 B9J08_001344 B9J08_001345 B9J08_001348 B9J08_001363 B9J08_001368 B9J08_001374
B9J08_001389 B9J08_001413 B9J08_001429 B9J08_001447 B9J08_001461 B9J08_001463 B9J08_001467 B9J08_001493 B9J08_001501 B9J08_001512 B9J08_001581 B9J08_001606 B9J08_001611 B9J08_001619 B9J08_001624 B9J08_001625 B9J08_001701 B9J08_001715 B9J08_001716 B9J08_001724 B9J08_001726 B9J08_001745 B9J08_001765 B9J08_001774 B9J08_001796
B9J08_001797 B9J08_001813 B9J08_001824 B9J08_001842 B9J08_001878 B9J08_001893 B9J08_001898 B9J08_001899 B9J08_001905 B9J08_001911 B9J08_001939 B9J08_001972 B9J08_001999 B9J08_002041 B9J08_002044 B9J08_002053 B9J08_002060 B9J08_002078 B9J08_002113 B9J08_002115 B9J08_002116 B9J08_002124 B9J08_002146 B9J08_002173 B9J08_002181
B9J08_002197 B9J08_002209 B9J08_002212 B9J08_002213 B9J08_002232 B9J08_002289 B9J08_002293 B9J08_002301 B9J08_002329 B9J08_002339 B9J08_002346 B9J08_002365 B9J08_002388 B9J08_002390 B9J08_002395 B9J08_002445 B9J08_002457 B9J08_002469 B9J08_002483 B9J08_002487 B9J08_002491 B9J08_002496 B9J08_002497 B9J08_002521 B9J08_002544
B9J08_002566 B9J08_002611 B9J08_002615 B9J08_002618 B9J08_002634 B9J08_002651 B9J08_002669 B9J08_002677 B9J08_002706 B9J08_002724 B9J08_002778 B9J08_002792 B9J08_002793 B9J08_002813 B9J08_002819 B9J08_002823 B9J08_002826 B9J08_002829 B9J08_002832 B9J08_002845 B9J08_002855 B9J08_002896 B9J08_002903 B9J08_002940 B9J08_002945
B9J08_002967 B9J08_002977 B9J08_002993 B9J08_002995 B9J08_003013 B9J08_003034 B9J08_003094 B9J08_003132 B9J08_003156 B9J08_003172 B9J08_003189 B9J08_003196 B9J08_003256 B9J08_003272 B9J08_003281 B9J08_003290 B9J08_003323 B9J08_003326 B9J08_003330 B9J08_003355 B9J08_003356 B9J08_003376 B9J08_003414 B9J08_003424 B9J08_003441
B9J08_003453 B9J08_003467 B9J08_003501 B9J08_003508 B9J08_003512 B9J08_003535 B9J08_003586 B9J08_003604 B9J08_003633 B9J08_003658 B9J08_003663 B9J08_003688 B9J08_003708 B9J08_003720 B9J08_003724 B9J08_003726 B9J08_003727 B9J08_003732 B9J08_003735 B9J08_003736 B9J08_003748 B9J08_003764 B9J08_003771 B9J08_003774 B9J08_003778
B9J08_003784 B9J08_003792 B9J08_003795 B9J08_003808 B9J08_003822 B9J08_003828 B9J08_003832 B9J08_003836 B9J08_003866 B9J08_003896 B9J08_003918 B9J08_003920 B9J08_003934 B9J08_003951 B9J08_003988 B9J08_004028 B9J08_004029 B9J08_004094 B9J08_004108 B9J08_004116 B9J08_004124 B9J08_004129 B9J08_004142 B9J08_004145 B9J08_004153
B9J08_004170 B9J08_004217 B9J08_004297 B9J08_004309 B9J08_004321 B9J08_004322 B9J08_004336 B9J08_004338 B9J08_004340 B9J08_004344 B9J08_004369 B9J08_004400 B9J08_004401 B9J08_004430 B9J08_004446 B9J08_004452 B9J08_004463 B9J08_004485 B9J08_004504 B9J08_004522 B9J08_004601 B9J08_004610 B9J08_004613 B9J08_004639 B9J08_004652
B9J08_004675 B9J08_004721 B9J08_004730 B9J08_004766 B9J08_004785 B9J08_004791 B9J08_004850 B9J08_004853 B9J08_004866 B9J08_004867 B9J08_004868 B9J08_004874 B9J08_004913 B9J08_004923 B9J08_004928 B9J08_004932 B9J08_004970 B9J08_004977 B9J08_004992 B9J08_004993 B9J08_004998 B9J08_005003 B9J08_005013 B9J08_005033 B9J08_005044
B9J08_005053 B9J08_005057 B9J08_005073 B9J08_005085 B9J08_005086 B9J08_005112 B9J08_005116 B9J08_005123 B9J08_005128 B9J08_005166 B9J08_005186 B9J08_005190 B9J08_005201 B9J08_005213 B9J08_005216 B9J08_005226 B9J08_005249 B9J08_005258 B9J08_005280 B9J08_005300 B9J08_005330 B9J08_005331 B9J08_005357 B9J08_005373 B9J08_005381
B9J08_005396 B9J08_005412 B9J08_005418 B9J08_005430 B9J08_005433 B9J08_005436 B9J08_005452 B9J08_005460 B9J08_005464 B9J08_005476 B9J08_005478 B9J08_005489 B9J08_005499 B9J08_005528 B9J08_005567 CDR1 CDR2 CDR4 CJI97_000025 CJI97_000027 CJI97_000033 CJI97_000035 CJI97_000039 CJI97_000051 CJI97_000092
CJI97_000097 CJI97_000099 CJI97_000108 CJI97_000114 CJI97_000116 CJI97_000119 CJI97_000138 CJI97_000142 CJI97_000167 CJI97_000173 CJI97_000190 CJI97_000203 CJI97_000249 CJI97_000265 CJI97_000286 CJI97_000289 CJI97_000291 CJI97_000292 CJI97_000317 CJI97_000340 CJI97_000356 CJI97_000364 CJI97_000432 CJI97_000435 CJI97_000442
CJI97_000458 CJI97_000476 CJI97_000479 CJI97_000480 CJI97_000488 CJI97_000492 CJI97_000496 CJI97_000500 CJI97_000509 CJI97_000517 CJI97_000524 CJI97_000526 CJI97_000551 CJI97_000554 CJI97_000576 CJI97_000577 CJI97_000590 CJI97_000598 CJI97_000645 CJI97_000659 CJI97_000661 CJI97_000669 CJI97_000687 CJI97_000690 CJI97_000705
CJI97_000706 CJI97_000721 CJI97_000730 CJI97_000736 CJI97_000754 CJI97_000789 CJI97_000812 CJI97_000818 CJI97_000825 CJI97_000827 CJI97_000834 CJI97_000836 CJI97_000840 CJI97_000865 CJI97_000898 CJI97_000899 CJI97_000905 CJI97_000922 CJI97_000925 CJI97_000942 CJI97_000973 CJI97_000994 CJI97_001003 CJI97_001015 CJI97_001038
CJI97_001069 CJI97_001092 CJI97_001103 CJI97_001111 CJI97_001128 CJI97_001137 CJI97_001141 CJI97_001143 CJI97_001157 CJI97_001191 CJI97_001200 CJI97_001215 CJI97_001230 CJI97_001236 CJI97_001241 CJI97_001256 CJI97_001259 CJI97_001260 CJI97_001261 CJI97_001266 CJI97_001300 CJI97_001320 CJI97_001335 CJI97_001340 CJI97_001346
CJI97_001348 CJI97_001368 CJI97_001414 CJI97_001430 CJI97_001446 CJI97_001450 CJI97_001457 CJI97_001470 CJI97_001475 CJI97_001481 CJI97_001484 CJI97_001498 CJI97_001501 CJI97_001511 CJI97_001521 CJI97_001544 CJI97_001548 CJI97_001551 CJI97_001570 CJI97_001573 CJI97_001585 CJI97_001589 CJI97_001601 CJI97_001631 CJI97_001635
CJI97_001685 CJI97_001686 CJI97_001691 CJI97_001699 CJI97_001704 CJI97_001832 CJI97_001836 CJI97_001844 CJI97_001872 CJI97_001882 CJI97_001889 CJI97_001910 CJI97_001933 CJI97_001934 CJI97_001968 CJI97_001989 CJI97_001995 CJI97_002001 CJI97_002013 CJI97_002026 CJI97_002030 CJI97_002040 CJI97_002041 CJI97_002066 CJI97_002089
CJI97_002111 CJI97_002144 CJI97_002157 CJI97_002190 CJI97_002221 CJI97_002232 CJI97_002244 CJI97_002251 CJI97_002269 CJI97_002304 CJI97_002306 CJI97_002307 CJI97_002315 CJI97_002363 CJI97_002376 CJI97_002377 CJI97_002385 CJI97_002387 CJI97_002406 CJI97_002426 CJI97_002457 CJI97_002458 CJI97_002474 CJI97_002485 CJI97_002503
CJI97_002539 CJI97_002554 CJI97_002559 CJI97_002560 CJI97_002566 CJI97_002572 CJI97_002600 CJI97_002615 CJI97_002619 CJI97_002628 CJI97_002632 CJI97_002636 CJI97_002665 CJI97_002669 CJI97_002672 CJI97_002687 CJI97_002704 CJI97_002722 CJI97_002728 CJI97_002730 CJI97_002734 CJI97_002759 CJI97_002777 CJI97_002833 CJI97_002843
CJI97_002847 CJI97_002848 CJI97_002869 CJI97_002881 CJI97_002884 CJI97_002887 CJI97_002901 CJI97_002905 CJI97_002952 CJI97_002959 CJI97_002964 CJI97_002970 CJI97_002977 CJI97_002999 CJI97_003013 CJI97_003018 CJI97_003048 CJI97_003064 CJI97_003065 CJI97_003066 CJI97_003084 CJI97_003106 CJI97_003167 CJI97_003204 CJI97_003228
CJI97_003244 CJI97_003260 CJI97_003267 CJI97_003331 CJI97_003347 CJI97_003356 CJI97_003365 CJI97_003398 CJI97_003405 CJI97_003430 CJI97_003431 CJI97_003451 CJI97_003489 CJI97_003499 CJI97_003515 CJI97_003527 CJI97_003541 CJI97_003575 CJI97_003582 CJI97_003586 CJI97_003608 CJI97_003659 CJI97_003677 CJI97_003707 CJI97_003738
CJI97_003763 CJI97_003782 CJI97_003794 CJI97_003798 CJI97_003800 CJI97_003801 CJI97_003806 CJI97_003809 CJI97_003810 CJI97_003822 CJI97_003836 CJI97_003843 CJI97_003846 CJI97_003850 CJI97_003856 CJI97_003864 CJI97_003867 CJI97_003880 CJI97_003895 CJI97_003901 CJI97_003902 CJI97_003905 CJI97_003909 CJI97_003938 CJI97_003994
CJI97_003995 CJI97_003996 CJI97_004032 CJI97_004035 CJI97_004071 CJI97_004085 CJI97_004088 CJI97_004101 CJI97_004103 CJI97_004136 CJI97_004162 CJI97_004171 CJI97_004179 CJI97_004192 CJI97_004205 CJI97_004208 CJI97_004230 CJI97_004234 CJI97_004347 CJI97_004359 CJI97_004383 CJI97_004385 CJI97_004399 CJI97_004401 CJI97_004403
CJI97_004407 CJI97_004432 CJI97_004463 CJI97_004464 CJI97_004469 CJI97_004483 CJI97_004488 CJI97_004494 CJI97_004510 CJI97_004516 CJI97_004527 CJI97_004584 CJI97_004585 CJI97_004586 CJI97_004599 CJI97_004602 CJI97_004661 CJI97_004667 CJI97_004686 CJI97_004721 CJI97_004730 CJI97_004777 CJI97_004800 CJI97_004808 CJI97_004813
CJI97_004839 CJI97_004851 CJI97_004930 CJI97_004948 CJI97_004971 CJI97_004997 CJI97_005002 CJI97_005007 CJI97_005016 CJI97_005038 CJI97_005053 CJI97_005060 CJI97_005075 CJI97_005076 CJI97_005081 CJI97_005086 CJI97_005096 CJI97_005117 CJI97_005128 CJI97_005137 CJI97_005141 CJI97_005158 CJI97_005170 CJI97_005171 CJI97_005196
CJI97_005200 CJI97_005207 CJI97_005212 CJI97_005250 CJI97_005270 CJI97_005274 CJI97_005284 CJI97_005295 CJI97_005298 CJI97_005308 CJI97_005331 CJI97_005340 CJI97_005364 CJI97_005384 CJI97_005394 CJI97_005413 CJI97_005414 CJI97_005440 CJI97_005456 CJI97_005464 CJI97_005479 CJI97_005495 CJI97_005501 CJI97_005513 CJI97_005516
CJI97_005519 CJI97_005535 CJI97_005543 CJI97_005547 CJI97_005559 CJI97_005561 CJI97_005572 CJI97_005581 CJI97_005606 CJI97_005609 CJI97_005617 CJI97_005632 CJI97_005640 CJI97_005641 CJI97_005702 CJI97_005705 CJI97_005706 CJI97_005710 ELM1 ERG12 HRR25 HSP60 HSP78 HSP90 MKC1
PMR1 PRP22 RAD51 RAD53 SNQ2 STE6 TPK1 TPK2

Identifier: GO:0005524
Synonyms: Mg-ATP binding; MgATP binding
Parent terms: is a adenyl ribonucleotide binding; is a purine ribonucleoside triphosphate binding; is a anion binding
